Organism: Danio rerio
Source: Gene Ontology annotations
Aspect: biological process
Evidence codes: IBA biological aspect of ancestor; IDA direct assay; IEA electronic annotation; IMP mutant phenotype; ISS sequence or structural similarity

Genes annotated directly (3):
- mib1 (MIB E3 ubiquitin protein ligase 1): acts upstream of or within, IDA PMID:17196985; IMP PMID:17196985
- traf2b (Tnf receptor-associated factor 2b): involved in, IEA
- ube3d (ubiquitin protein ligase E3D): involved in, IBA

Genes annotated directly: involved in, ISS (4):
- marchf5l (membrane-associated ring finger (C3HC4) 5, like)
- sh3rf1 (SH3 domain containing ring finger 1)
- ube2t (ubiquitin-conjugating enzyme E2T (putative))
- rnf146 (ring finger protein 146)

GO term: protein autoubiquitination
The ubiquitination by a protein of one or more of its own amino acid residues, or residues on an identical protein. Ubiquitination occurs on the lysine residue by formation of an isopeptide crosslink.
Identifier: GO:0051865
Synonyms: protein auto-ubiquitination; protein auto-ubiquitinylation; protein autoubiquitinylation; protein self-ubiquitination; protein self-ubiquitinylation
Parent terms: is a protein ubiquitination
